GO term: synaptic vesicle lumen acidification
Species: Mus musculus
Database: Gene Ontology annotations
Description: The acidification of the synaptic vesicle lumen via transport of protons into the vesicle. The resulting electrochemical gradient powers neurotransmitter loading.
Identifier: GO:0097401
Synonyms: synaptic vesicle lumen pH reduction; synaptic vesicle proton loading
Parent terms: is a establishment of localization in cell; is a neuron cellular homeostasis; is a proton transmembrane transport; part of synaptic vesicle maturation; part of synaptic vesicle cycle
Aspect: biological process
Evidence codes: EXP inferred from experiment; IBA biological aspect of ancestor; IDA direct assay; IEA electronic annotation; IMP mutant phenotype

Genes annotated directly (20):
- Atp6ap1 (ATPase, H+ transporting, lysosomal accessory protein 1): involved in, EXP (occurs in hippocampal formation) PMID:28793259; IDA (occurs in hippocampal formation) PMID:28793259; IMP (occurs in hippocampal formation) PMID:28793259
- Atp6ap2 (ATPase, H+ transporting, lysosomal accessory protein 2): involved in, EXP (occurs in hippocampal formation) PMID:28793259; IDA (occurs in hippocampal formation) PMID:28793259; IMP (occurs in hippocampal formation) PMID:28793259
- Atp6v0a1 (ATPase, H+ transporting, lysosomal V0 subunit A1): involved in, EXP (occurs in hippocampal formation) PMID:28793259; IDA (occurs in hippocampal formation) PMID:28793259; IMP (occurs in hippocampal formation) PMID:28793259; IBA
- Atp6v0a4 (ATPase, H+ transporting, lysosomal V0 subunit A4): involved in, EXP (occurs in hippocampal formation) PMID:28793259; IDA (occurs in hippocampal formation) PMID:28793259; IMP (occurs in hippocampal formation) PMID:28793259
- Atp6v0c (ATPase, H+ transporting, lysosomal V0 subunit C): involved in, EXP (occurs in hippocampal formation) PMID:28793259; IDA (occurs in hippocampal formation) PMID:28793259; IMP (occurs in hippocampal formation) PMID:28793259
- Atp6v0d1 (ATPase, H+ transporting, lysosomal V0 subunit D1): involved in, EXP (occurs in hippocampal formation) PMID:28793259; IDA (occurs in hippocampal formation) PMID:28793259; IMP (occurs in hippocampal formation) PMID:28793259
- Atp6v0e2 (ATPase, H+ transporting, lysosomal V0 subunit E2): involved in, EXP (occurs in hippocampal formation) PMID:28793259; IDA (occurs in hippocampal formation) PMID:28793259; IMP (occurs in hippocampal formation) PMID:28793259
- Atp6v1a (ATPase, H+ transporting, lysosomal V1 subunit A): involved in, EXP (occurs in hippocampal formation) PMID:28793259; IDA (occurs in hippocampal formation) PMID:28793259; IMP (occurs in hippocampal formation) PMID:28793259
- Atp6v1b1 (ATPase, H+ transporting, lysosomal V1 subunit B1): involved in, EXP (occurs in hippocampal formation) PMID:28793259; IDA (occurs in hippocampal formation) PMID:28793259; IMP (occurs in hippocampal formation) PMID:28793259; IEA
- Atp6v1b2 (ATPase, H+ transporting, lysosomal V1 subunit B2): involved in, EXP (occurs in hippocampal formation) PMID:28793259; IDA (occurs in hippocampal formation) PMID:28793259; IMP (occurs in hippocampal formation) PMID:28793259; IEA
- Atp6v1c1 (ATPase, H+ transporting, lysosomal V1 subunit C1): involved in, EXP (occurs in hippocampal formation) PMID:28793259; IDA (occurs in hippocampal formation) PMID:28793259; IMP (occurs in hippocampal formation) PMID:28793259
- Atp6v1d (ATPase, H+ transporting, lysosomal V1 subunit D): involved in, EXP (occurs in hippocampal formation) PMID:28793259; IDA (occurs in hippocampal formation) PMID:28793259; IMP (occurs in hippocampal formation) PMID:28793259
- Atp6v1e1 (ATPase, H+ transporting, lysosomal V1 subunit E1): involved in, EXP (occurs in hippocampal formation) PMID:28793259; IDA (occurs in hippocampal formation) PMID:28793259; IMP (occurs in hippocampal formation) PMID:28793259
- Atp6v1f (ATPase, H+ transporting, lysosomal V1 subunit F): involved in, EXP (occurs in hippocampal formation) PMID:28793259; IDA (occurs in hippocampal formation) PMID:28793259; IMP (occurs in hippocampal formation) PMID:28793259
- Atp6v1g1 (ATPase, H+ transporting, lysosomal V1 subunit G1): involved in, EXP (occurs in hippocampal formation) PMID:28793259; IDA (occurs in hippocampal formation) PMID:28793259; IMP (occurs in hippocampal formation) PMID:28793259; IBA
- Atp6v1g2 (ATPase, H+ transporting, lysosomal V1 subunit G2): involved in, EXP (occurs in hippocampal formation) PMID:28793259; IDA (occurs in hippocampal formation) PMID:28793259; IMP (occurs in hippocampal formation) PMID:28793259; IBA
- Atp6v1g3 (ATPase, H+ transporting, lysosomal V1 subunit G3): involved in, IBA
- Atp6v1h (ATPase, H+ transporting, lysosomal V1 subunit H): involved in, EXP (occurs in hippocampal formation) PMID:28793259; IDA (occurs in hippocampal formation) PMID:28793259; IMP (occurs in hippocampal formation) PMID:28793259; IBA
- Clcn3 (chloride channel, voltage-sensitive 3): acts upstream of or within, IMP PMID:21378974 | involved in, IDA (occurs in glutamatergic synapse; occurs in hippocampal formation) PMID:11182090; IMP (occurs in glutamatergic synapse; occurs in hippocampal formation) PMID:11182090; IBA
- Slc17a7 (solute carrier family 17 (sodium-dependent inorganic phosphate cotransporter), member 7): acts upstream of or within, IMP PMID:19169251
